# NAC13 (AT1G32870) (part 2 of 2)

Organism: Arabidopsis thaliana
Source: AGRIS AtRegNet

DAP-seq targets, PMID 27203113, continued:
RIC10, BPM6, AT4G25433, AT3G50610, AT1G70480, HA6, CYP71B10, EXO70B2, CYP71B4, NCED2, AT2G20720, AT3G13500, AT1G54095, AT3G50674, AT3G31970, AT4G23030, AT1G63600, AT1G66940, PPDK, AT5G17410, EXO70A3, AT2G17740, AT2G38350, SHM4, IQD19,
AT3G47210, SPT, AT5G41800, AT5G05140, AT5G28210, AT1G05960, AT1G64625, AT2G40680, AT2G15630, AT1G69550, AT3G29800, CRK32, AT5G14020, AT5G31032, PLL2, AT4G22790, AT1G33700, AT1G28600, AT4G39860, AT1G48405, VLN2, AT1G05577, AT3G59070, AT2G23330, AT4G06548,
AT1G54600, AT2G44230, AT1G52430, AT1G30750, AT1G24220, AT1G30700, RIC5, AT2G29810, AT2G19755, AT1G52790, NAC065, NAP1;4, AT1G78010, AT3G18420, AT5G15110, KT5, AZI1, AT1G50390, AT5G25305, AT3G03270, NUDT10, ATS1, AT1G09890, AT1G71000, AT2G39690,
AT4G19633, AT1G12870, AT1G68230, EXPA11, AT4G00236, AGO5, AT3G46700, CP1, AT2G47740, CRK18, AT5G62970, AT4G12617, AT1G59740, AT1G44130, AT5G02210, AT5G11090, OCT5, MRH6, AT5G02170, AT1G25550, PAP25, ENA, PHB5, PAL3, AT3G28223,
AT3G52460, AT2G28090, NTL, CAX6, AATP1, TPPG, AT1G11030, CRF4, VTC5, AT5G25340, AT1G65486, SQE2, ARAB-1, AT2G19220, AT2G23400, DRNL, AT1G14710, AT3G11490, AT1G78140, AT3G21960, RTFL1, SOT16, MRLK, AT1G15590, AT5G26692,
AT1G11160, AT2G20420, GH9B18, AT3G02100, AT5G37650, PRK5, ETR2, AT5G52050, AT4G12940, AT4G20080, AT3G58730, AT2G42980, GA2OX2, AT5G21050, AT4G24973, AT5G66670, KLCR2, AT1G77020, AT1G26140, AT1G04230, AT4G03450, AT1G31380, LARP1a, AT3G61390, AT4G04404,
AT4G04972, SARD1, AT1G27050, AT3G07620, AT5G43590, NAC083, RLP56, AT5G64490, AT2G45750, AT4G39610, AT5G21080, CYP71B33, AT5G50860, DAZ2, AT1G51035, FLS2, AT1G31450, AT5G53820, AT4G10010, ATLIG4, AT2G02400, RKD2, AT2G39490, AT4G22900, AT5G54585,
FMO GS-OX1, CYP71B36, ARI9, AGL93, AT2G18570, TIL2, WNK3, AT1G55760, AT1G26200, AT2G01920, AT3G48220, AT4G33810, AT1G50280, AT3G46600, OASC, AT1G36070, cdc2cAt, LHCB2.3, AT1G46984, AT2G18480, AT1G02570, HKT1, DIM1A, AT5G17900, SPIK,
AT1G50890, AT5G52530, SLAH1, AT1G47885, AT2G01440, AT5G10690, AT1G47265, ERL1, AT3G33163, AT3G17620, SPL5, RPK1, NPY5, TMO6, LCR66, AT3G49070, AT1G69160, AT2G45406, AT1G20240, FLS5, AT2G36780, AT5G20430, CEL3, AT3G31915, AT2G36650,
AT4G04170, SK19, AT3G23175, AT4G02950, AT3G59440, AUG3, AT3G60110, AT5G34868, CHR23, AT3G48790, AT1G24405, RR17, AT3G50376, AT3G05193, AT2G29930, AT4G10510, AT3G25610, CYP712A2, AT1G30925, AT3G11280, AT2G26130, AT3G59580, TOP6B, NUDX23, AT2G07000,
ERD7, AT1G78750, AT2G35382, CNGC13, AT4G02930, CYP79C1, AT3G45470, HCA2, AT2G21430, AT1G14210, AT1G66930, iqd15, AT1G29570, AT4G38552, CSLB02, AT5G47900, AT3G14250, NCED3, AT5G18090, RBL4, ERF8, AT3G57840, AT1G20735, AT4G18282, AT2G41480,
AT1G22100, AT1G52660, AT3G53490, iPGAM2, chx28, FRO2, AT4G37250, CYP78A9, AT1G51890, AT1G33925, AT5G37490, WAVH1, AT2G31335, TBL43, AFP2, SAUR15, AT1G18382, AT1G22180, AT5G36190, ZFP4, RMR1, JAL23, UGD2, BIP3, AT3G43580,
APX3, AT3G01660, AT3G18310, PDLP7, AT1G57720, AT1G55840, UPS4, AT3G03570, AT3G03880, AT5G45120, DOR, SDP6, MAC5C, AT5G15948, AT2G17050, GPAT2, STH, AT3G28610, AT5G27510, AT1G73780, MYB50, AT4G38860, AT3G18120, AT4G15740, AT5G63410,
GRXS13, AT5G35660, AT1G28591, AT1G23150, AT3G58400, PHB1, HSD5, AT4G24015, AT4G17470, GSTZ2, AT5G65130, ACHT3, PSAH-1, AT2G11620, NDB2, PGSIP4, AT2G36792, ERF104, ATBETAFRUCT4, NAC044, AT3G01880, AT1G73860, AT5G26300, MIPS2, AT1G13485,
AT5G49610, AT1G59550, AT3G30280, AT4G15450, SKU5, AT1G55660, PHOT1, AT1G23040, ADC2, AT3G26490, AT4G31680, AT5G52450, AT1G73340, AT4G05040, AT1G33320, ABCG2, AT2G43590, AT5G23510, AT5G27830, AT5G15845, AT3G28560, AT3G58330, SAG29, RPD1, AT5G14210,
AT1G51900, AT1G02080, SQE3, ARP, RHON1, AT1G78940, AT5G13210, AT1G35330, SWEET8, AT2G06020, AT5G42203, ATAF2, AT5G61720, AT3G14120, AT3G18670, AT1G64065, AT1G32890, AT1G23390, AT1G72760, AT2G30300, SUP, AT5G36296, AT3G46901, CSLB06, HDG11,
SRO3, AT2G04820, AT5G54340, AT1G73040, AT3G48515, AT1G67635, AT1G60590, AT5G22180, AT2G42470, AT4G33900, AT5G13130, AT4G24160, AT5G53592, DOF1, SULTR3;1, HIT1, AT5G54400, AT2G02440, LCR17, AT3G19460, AT4G36580, AT1G68350, PUP3, AT2G30090, AT4G15040,
AT4G01670, NDA1, AT5G14990, AT2G20360, GDI2, WOX2, AT5G56460, EDA39, PES2, NAC075, APL, SSP, GSTU24, AT1G66010, AT2G34530, XT2, CRCK2, AT2G28870, AT5G59680, EXPB2, AT5G51440, AT1G24212, SUE4, AT1G14340, OFP8,
FEZ, AT4G26180, AT4G24110, ORP2B, AGT, AT5G25470, AT3G21338, AT1G47271, AT3G63360, AT1G68620, AT1G30080, AT3G06530, AT1G66830, AT1G64680, AT1G17270, ABCB4, AT5G29560, AT4G01130, SYP125, LBD15, AT1G33180, TGG2, AT1G10220, UCC2, BLH11,
AT2G11880, VDAC4, UGT73D1, ROPGEF2, AT1G05020, AT3G54800, AT2G10440, NAC086, AT1G54070, AT2G10710, CSLG2, HTH, AT5G64250, AT2G11190, AT5G28190, LAS1, DL1D, AT4G21950, ABCG38, AT1G03580, AT4G35025, AT4G23510, AT1G26380, AT5G61710, CASP2,
AT3G15700, AT2G36571, AT2G13274, AT5G10760, AT1G49405, AT2G11235, AT5G25850, AT5G48740, FUS3, AT1G03660, MBF1C, AT2G16360, AT3G45560, AT1G48400, PAPS3, AT4G23960, AT1G01390, AT2G20350, AT4G26170, AT4G12740, AT1G10385, IAGLU, ST4C, AT3G44810, PAP85,
AT1G29870, CHX2, AT5G35111, IDL1, AT5G55420, AT1G63100, AT4G36770, AT3G09510, AT1G21470, CYP76C5, EMB1290, FAH1, CKX2, BST1, CYP71B25, AT2G44090, RTFL16, EIF2 ALPHA, TBL41, AT1G49450, AT1G36922, AT3G46800, AT2G29280, AT1G14686, AT1G25370,
PUM11, GAUT6, AT2G36920, AGL38, AT3G23530, AT1G29740, AT2G42550, SHP1, AT2G35900, PAP28, KCS12, AT2G16010, AT1G29715, AT5G39230, HAT2, AT5G23413, AT2G43745, AT3G24690, AGO7, AT2G15220, AT2G27160, AT2G04063, NUDT16, AT5G45840, CNGC7,
BLH3, AT2G18193, AT2G30660, FAF1, Phox1, ARV2, AT2G11778, AT1G29380, AT1G29160, EDS5, AT3G21791, AT4G30230, RLP9, AT1G60300, AT3G23190, TIL, UF3GT, AT5G03500, AT5G05480, CNGC16, AT2G43871, AT3G58270, MEE45, AT4G08340, AT1G01630,
AT4G23364, AT3G27900, AT4G14251, AT5G05910, AT4G02870, GLU2, FMO1, AT1G34340, AT3G18720, AT3G62529, AT5G59190, SBT4.12, UMAMIT25, AT5G08600, AT4G31020, AT3G04170, AT1G26730, AT5G35800, CRK8, AT2G03565, PKS2, AT1G60783, AT5G59000, MTM1, GEK1,
AT5G19730, AT3G56410, AT3G04050, HSFA6A, AT3G28510, AT4G08053, AT1G01980, TSA1, FBA2, XTH24, AT4G30250, AT2G35380, AT1G70750, CYP78A10, PHE1, AT1G31490, AT5G53775, AT5G57345, AT3G14970, AT4G02465, AT2G35585, AT1G80150, AT5G51360, HSFB4, AT1G52710,
AT3G11390, BAT1, AT3G19230, CYP76C1, AT1G32710, AT1G52210, PA200, AR781, AT5G46013, AT3G57072, SERK1, AT1G78910, AT1G67856, NAC6, AT1G53290, AT3G45710, AT5G25400, AGP13, AT5G45520, AT2G24140, RPS4, AT4G21250, HAOX2, AT1G72410, PLDALPHA3,
AT1G61150, AT3G50695, AT3G52250, AT1G66110, AT5G40050, AT2G21210, AT5G42505, AT1G72180, AT4G05160, AT5G14580, TAR2, SLAH2, EDA6, MIR171a, CHX25, ADF11, AT1G26797, ETP2, DXPS1, AT2G18860, AT1G23149, ABCG42, AT1G14250, AT1G60095, AT5G48650,
BGLU28, RUP1, AT5G37220, DOX1, AT5G41310, AT4G11745, CINV2, CYCP4;1, ABCB19, MBP1, CRK34, AT2G22050, AT5G27310, AT3G13594, AT1G04457, AT3G44780, AT1G45545, UGT73B3, AT2G31550, AT4G32080, AT5G48412, YLS5, AT3G42900, AT1G74820, RIC2,
EMB2271, AT4G10540, AT3G52260, AT2G44780, AT5G60350, AT5G10340, AT5G43455, AT3G42052, ASAT1, AT2G41930, ECT8, MIR172b, AT5G55320, AT1G21528, AT1G67270, AT5G41109, PMT1, AT2G29590, AT5G35160, AT5G26114, PUM8, AT4G37420, AT4G38690, AT5G48510, AT3G19320,
FASS, AT5G37080, AT4G28460, emb2204, CYP71B17, EMB975, RK2, AT2G26135, AT4G24300, AT1G53770, AT5G12420, AT1G32740, NAC13, MYB64, AT5G24080, AT2G33350, AT5G37130, CRK12, ETT, WRKY42, AT1G35570, PLA-I{beta]2, AT1G25300, AT4G29750, AT3G46730,
bZIP, MEB2, BAM5, AT5G22390, CYP71B13, AT1G09400, AT1G77840, ACX1, AT1G13310, AT3G46160, AT5G62960, RPM1, AT1G30660, AT2G05760, AT1G14780, GSR2, AT3G60270, AT4G04290, AT1G29020, AT1G33420, Iqd4, AT1G43835, ABCG31, AT3G51220, AT1G36880,
AT3G15115, AT3G60410, AT3G61300, AT1G30710, AT3G13900, AT3G47080, UGD1, GRP9, MYB86, AT1G65342, SBT3.5, AT3G29720, AT2G13116, AT5G24040, AT5G16100, AT1G61095, XTH3, GGT3, AT2G34380, CCR1, AT5G45240, AT2G15325, AT1G49390, LBD31, AOX1A,
MEE18, AT2G29060, AT3G02125, AT5G41780, AT1G43020, AT1G74870, AT4G33850, AT3G45965, AT3G22540, CAX5, AT3G32925, AT5G52890, AT5G25930, UGT76D1, AT3G27150, AT5G05880, AT5G24010, AT1G27270, AT3G05170, MTO2, EML2, MBP2, AT3G44510, AT4G20420, AT1G28580,
AT5G17720, CYP705A8, BZIP27, AT5G53770, AT2G20110, AT2G22620, AT5G44820, AT2G04220, AT3G18180, AT4G19820, AT3G45850, TT10, AT3G50280, AT2G16300, GPAT4, AGL6, MLO15, AT3G06640, UGP2, AT5G14011, AT5G01320, AT1G48530, MEE66, SUC9, ATL63,
SGP2, COR47, AT1G48060, PAE1, CPZ, AT4G09950, PBL1, AT1G24095, AT5G13548, CYP702A6, AT5G33421, SCRL23, UMAMIT11, AT1G69480, BZIP60, AT1G67510, MGE1, AT5G63710, AT5G24210, ANN5, AT3G60960, AT3G17845, LOS2, AT4G27700, CRD1,
IAA19, AT4G34380, AT3G26960, RLM3, CH1, FRK1, AT3G12850, HBT, PDIL5-1, AT5G60060, XTH13, AT1G23205, AST91, AT5G04670, AT5G48570, AT1G21330, BOR5, CCR3, AT1G10417, RGF9, AT5G59100, AT5G24940, CHR18, AT3G07870, AT5G54210,
PA2, PSAG, CLPB4, AUX1, AT1G76050, AT2G21720, AT4G11730, SUC1, AT3G61678, BCS1, AT4G29560, AT5G53830, RHS14, RRF, CMPG1, AT3G57460, AT3G07310, FAB1, AT2G38790, AT4G01023, PDF1.2c, HRGP1, AT5G38710, MSS3, AT3G24210,
AT1G19200, AT2G46495, AT5G05025, AT2G17630, AT4G31830, MKK10, ERF71, ACYB-2, PUB25, EMB93, CNGC19, AT5G21940, AT5G54100, AT1G57630, AT1G23560, AT5G60080, NAC048, AT3G46400, AT1G33840, AT5G41300, OCT1, AT1G19690, GSTU23, AT3G42540, AT1G13520,
AT5G57770, AT5G01250, AT3G28570, ATG2, SAG13, AT3G13820, AT3G29153, CIPK23, AT4G06702, AT4G04680, AT1G63340, AT3G23930, SIP3, AT4G28420, AT5G28145, HCF244, AT4G07516, AT1G20790, AT1G19390, AT1G26680, AT1G78520, CYP705A1, AT3G26990, CYP707A1, CKI1,
AT4G35980, AT1G72480, AT4G17660, WRKY6, AT2G40250, AT2G29520, AT3G46050, AT2G33620, CPK31, AT3G62010, CLPP4, PRX52, CAX1, AT2G23870, AT3G15040, AT2G29300, GulLO7, AT3G27328, AT1G29650, AT5G65990, PP2-B5, AT4G37710, AT2G44580, AT1G16905, AT2G12660,
AT5G17730, AT1G31550, AT1G13230, UMAMIT34, AT2G39855, AT1G53180, AT5G04267, AT5G07600, AT3G30214, AT5G23970, HDA2, AT1G44080, AT3G17520, CYP71B9, AT1G50450, THA1, AT1G63220, AT1G16770, AT2G37540, AT1G69580, GLR2.8, AT5G45170, AT1G20795, AT5G56770, AT2G39850,
ACS4, LTI78, AT5G61560, FTSH6, FLA21, SECE1, LEA4-5, AT4G10200, AT5G51410, GT72B1, AT5G56350, AT1G29640, AT5G55270, HB-8, AT5G51470, MYB49, RUL1, PRK2A, PMAT1, AT2G20635, AT4G09090, AT5G57070, AT5G55150, AT2G17170, AT4G29690,
DG1, SYP112, AT5G26100, AT5G17740, AT1G76290, AT3G24530, UGT71B8, AT1G62170, TIM44-1, AT1G04090, DRP4D, HK1, AT3G03680, AT3G45480, AT2G01780, AT5G54480, VHA-A3, CYP71B8, AT1G28570, AT5G20440, AT1G66060, AT5G35960, LCR56, AT1G50220, PDF1.5,
AT1G26850, ACS7, AT2G31560, AT2G42170, AT5G38130, AT2G36690, AT4G19440, PTEN1, AT2G27505, AT1G52100, AT5G22870, AT5G53700, AT1G09640, AT2G16380, AT5G57181, AT5G04550, AT1G05220, AT3G13229, ABCG11, AT1G32975, AT1G16858, AT4G08360, AT1G49470, PRA1.A3, smB,
TLP-3, AT1G06340, CHX11, NADK2, AT5G22960, AT4G07950, AT4G08596, AT1G62420, AT3G02480, YUC2, AT5G07850, AT3G29725, COPT5, AT5G16090, MKK8, AT2G06480, XCP2, AT3G31395, DBR1, AT2G02030, AT4G08895, PSBO1, ICK3, AT3G49725, AGL78,
AT4G19420, AT5G42850, AT1G75530, AT2G18876, BEE2, IOS1, AT3G58410, AT5G38005, BGLU44, AT1G77750, AT3G57800, PAP14, AT2G32020, AT5G16470, AT4G22090, AT2G12320, AT3G15110, AT1G26410, AT3G50910, AT5G28310, ABCC4, AT4G03370, CSLB01, AT2G46494, AT3G60238,
AT5G39861, AT5G11350, CYP82C2, AT5G18160, AT4G25740, AT2G37950, AT3G01311, FH3, AT1G20360, RFC1, AT4G16200, AT5G39000, AT1G36220, CKX7, MYB15, PMAT2, AT2G19610, AT1G54890, AT1G27260, AT1G51050, CBL2, NAC045, AT1G01150, PIP2A, AT4G19910,
AT4G30990, AT5G56820, AT4G11690, AT1G62870, CSLD4, AT3G62650, DGL, AT5G07800, GH9C1, AT1G51860, AT2G40925, BCA4, PRXIIF, AT5G60710, HB28, TEM1, CRK25, AAE12, AT5G15120, AT4G15150, AT2G43480, PYD4, AT2G24545, AT5G67460, AT5G09560,
PSAH2, COBL1, AT4G36170, ANNAT4, KCS1, AT2G46780, AT2G10802, SK13, AT1G64270, NAC006, EGL3, AT5G64830, AT3G15490, SEC1B, AT3G45935, AT1G51620, AT5G61050, HMA3, AT1G60990, AT1G23200, AT1G33710, AT5G40690, AT4G27660, AT2G11405, ASP4,
AT2G03230, AT1G34110, AT3G47330, LOG4, AT4G35030, AT1G13970, AT5G03550, ATPC1, AT4G32510, AT3G43622, AT5G53780, AT1G77150, AT5G42410, AT4G28300, AT4G33070, AT3G60710, AT4G12735, AT5G56850, AT4G38120, HB1, ATS9, PUM15, GH3.3, AT2G29430, AT2G17160,
ZF2, AT1G67020, AT1G55550, AT3G45700, AT3G43320, AT1G62820, AT1G24270, AT5G02180, HT1, AT1G28650, AT3G24230, AT3G06210, PGP1, WVD2, AT2G36940, AT1G70820, AT1G65570, ZR3, AT1G54010, UMAMIT41, AT2G32500, MYB79, AT3G07070, AT2G29790, AT1G65875,
scpl18, AT3G28540, AT2G16230, AT2G07700, XIP1, AT5G11027, AT5G34854, AT1G69840, AT5G03000, AT3G52270, AT5G56390, TH8, PUB9, MUB6, AT1G62650, AT2G19910, AT3G54100, PAP7, AT1G28323, AT3G43760, AT3G57350, CIPK4, AT4G32785, AT2G10220, CESA6,
AT2G33320, SADHU1-2, AT2G21172, AAE3, AT1G34680, RNR2A, PUM19, COBL11, RD21B, AT3G51540, ATCHX1, ADF5, AT5G29060, AOC2, AT2G41970, HDG4, AT4G18110, AT5G62865, AT4G03220, CYP81G1, BAG2, AT1G53430, AT2G29250, AT1G24030, AT5G35720,
AT4G35810, AT4G33230, STP11, AT1G34520, GLP10, AGL97, LCR49, AT4G26770, AT1G61740, SUC8, AT5G56960, AT3G47230, LBD38, COW1, AT3G42570, AT1G70420, ABCB18, AT1G09645, AT4G21260, AT4G20800, AT2G16520, AT5G20370, AT4G03380, UGT73C6, AT2G42730,
AT4G00870, AT2G14200, BBX30, PIPK11, LGT5, AT2G20030, RUP2, AT3G21010, SVL4, AT3G58347, AT1G13920, AT5G38020, AT1G05990, AT2G33205, AT5G29024, AT2G37800, NAKR1, sks11, XIE, AT5G18540, AT3G43090, TLP5, AT1G62310, AT5G16720, AT2G40450,
AT1G36936, AT5G26150, AT3G44100, AT3G42386, PUM18, CYP71B23, AT1G66780, QUL1, SUS4, OPT8, AT1G10640, AT5G28960, AT5G06790, AT5G62627, AT2G14070, ADF9, CRF6, AT1G71530, AT4G25390, ATGSTF13, AT2G32360, AT5G48320, AT2G01300, AT5G33285, FRO5,
AT1G51210, AT2G10790, FER3, AT3G26050, AT5G52480, AT4G12930, OFP9, AT3G10820, AT5G39010, AT3G59120, AT3G56180, AT2G33585, GSTU25, AT3G01190, BEN1, TLP4, AT2G24255, AT1G60010, AT1G41860, LAC5, AT2G37070, AT5G52780, ARF9, AT4G05370, AT1G25530,
NAC023, TIM17-1, AT1G29710, AT3G20655, TOPP6, AT5G08270, AT5G06930, AT3G52490, VDAC1, SBT4.13, NAC036, AT3G13610, UFO, AT1G53010, AT3G56600, PTAC16, AT3G61500, AT3G11640, AT3G07120, AT4G20160, AT5G54910, AT5G61800, AT1G24110, AT2G33300, AT1G06980,
PHT1;4, AT2G22795, AT4G08740, AT5G35200, AT5G45280, AGAL2, AT5G04980, TES, AT4G34950, AT5G57720, RSH3, CPK16, PSKR2, DIR6, AT3G06880, AT3G23390, AT5G21125, ATDUF1, AT3G13228, AT3G53550, AT1G59453, AT1G02750, AT3G46840, AT5G16500, CYP94B2,
AT1G35465, AT3G49051, CSLA07, AT1G29290, AT3G05540, AT5G19170, CYP71B6, SEOR1, ARR6, CYP705A28, CYP71B31, BLH4, AT1G18871, ATSAC1B, AT4G02940, AT2G30600, AT2G27700, AT5G19300, AT3G11350, AT2G19210, TRP1, AT1G13200, SK15, CYP96A8, HIR2,
AT3G26140, AT4G05494, LPP4, AT2G06770, AGL39, eIF6B, AT3G06070, AT4G28140, AT2G30942, AT1G51970, AT2G39790, AT1G11770, AT1G48625, AT4G18000, AT5G28690, AT5G60570, TPI, AT2G45460, AT4G24170, AT5G34870, AT4G10060, KPL, AT3G46860, AT3G25570, AT3G24200,
NAC064, AT2G36916, AT1G41850, AT3G28790, AT4G12200, CYP82C4, TPPC, AT1G06135, AT3G52870, AT5G63900, AT3G23510, AT1G51840, MDHAR, NAC103, AT4G36420, AT2G01550, AT5G37550, AT3G21210, AT4G09965, AT1G55604, AT4G13266, BSK6, AT5G18190, AT1G27890, AT5G24890,
BRL2, AT3G29776, APS2, PAP13, AT5G03580, CLC-A, AT1G34530, CYP94D1, AT4G31630, ZFN2, AGF1, AT5G37730, AT3G43180, AT5G43175, AT3G03870, AT1G24430, AT2G20230, AT1G72620, AT3G23880, AT5G11250, AT1G65385, AT5G35370, MC5, RWP1, AT2G15670,
AT1G23450, AT1G18191, AT4G09540, AT2G31862, CSLG1, AT2G39320, AT2G31141, PP2-A2, AOX1C, AT2G33855, AT5G42053, LHB1B1, AT1G80950, AT4G38940, AT5G45510, AT1G20520, AT2G42350, AT5G25440, AT5G53451, AT3G14480, AT5G06730, AT3G01085, AT1G05330, AT1G53780, AT4G16920,
AT4G35589, AT4G10430, AT1G56620, PIFI, AT3G21080, AT5G35640, AT1G51670, AT2G07550, AT4G21192, AT3G28918, AT3G17265, AT1G49050, AT5G01070, AT1G68552, SEC1A, AT5G48060, DREB26, AT2G06980, AT2G46995, AT1G27290, AT3G24850, PDK1, AT2G40910, SULTR1;3, AMY1,
AT4G01150, AT4G02800, AT1G79130, HMT-1, AT1G06923, AT4G27720, AT1G63350, AT2G03980, Nek7, BGLU3, AT4G26470, CYP81D11, EDA12, AT3G28770, AT1G53100, AT2G24700, AT3G15330, AT2G24160, AT4G24977, AT2G24620, AT2G40710, AT3G06780, AT1G11620, AT2G12025, AT1G55210,
AT2G16760, AT2G33160, AT2G28770, AT5G01010, AT1G67855, GORK, AT2G43150, CHX12, AT4G19970, AT1G16950, AT5G61750, CYP709B2, AT1G74150, AT3G62270, AT3G07820, LHCA4, AT2G28590, NAP7, AT1G72430, AT1G05920, ABCA8, U6-29, CYP702A1, AT4G10530, AT1G64020,
AT2G07213, AT4G08110, AT1G16740, CRK16, AT1G53330, AT1G76600, SRP2, AT3G25960, AT3G05160, MEE8, LACS1, CYP722A1, AT5G27010, AT5G59110, AT1G16320, AT3G05746, AT1G63105, PHT1;7, AT3G06280, UBQ12, AT3G05327, AT5G27095, AT4G28430, AT2G41780, AT2G19460,
cPT9, PREP1, RLP55, UPP, AT5G29029, AT3G55810, AT4G17900, AT2G21830, CFM3A, AT1G49015, PAB1, Tic20-IV, AT1G62160, LPR2, AT1G28660, SRF4, MLO6, CYP81D4, HCC2, AT3G55190, AT1G55365, HDK, AT1G30755, AT5G38344, AT2G28085,
AT5G41765, AT5G17250, PMI1, ALAAT2, AT3G45510, AT4G09130, AT2G40560, STP6, AT5G44550, NAP12, TEL1, AT1G78400, VPS24.2, AT1G63170, AT2G25220, KCS19, AT2G24460, AT1G66220, AT2G38450, WIH3, AT2G03130, AT1G33020, AT2G14800, AT1G77620, AT3G62570,
CYP96A15, AT5G44300, AT1G29010, AT3G15720, AT2G32820, AT3G46340, MYB27, WRKY20, MBD7, AT3G30145, CNGC12, AT5G66480, AT2G29610, DCL3, AT5G09570, MORF3, AT1G23510, AT3G41979, TTG2, AT3G58250, AT2G28690, AT5G22550, ABCG33, AT1G53820, AT1G62630,
GDI, AT4G36390, ATPUP20, AT1G28610, AT1G53625, NAC085, AT1G18470, AT5G64650, GLYI8, AT3G28980, FRO3, AT1G07050, AT4G18630, AT5G61100, AT3G50230, AT2G26730, AT1G04910, AT1G66210, AT5G20970, AT2G27900, AT2G46493, AT1G42980, AT3G54290, AT2G35480, AT5G12300,
AT3G19055, AT3G20510, HVA22G, AT2G24420, AT2G35345, AT1G57790, AT3G16600, FKBP13, PPC4, PKS1, AT1G26970, GALS3, DOG1, SYP31, ABCI9, AT3G59170, PE11, BR6OX1, AT1G38065, EULS3, AT4G35680, AT3G19850, AT1G59860, AT5G16410, AT1G26640,
AT1G03020, AT3G44705, AT3G11300, AT2G47010, DRP3A, AT5G22620, PG2, AT4G00920, AT3G44980, AT4G31615, GLIP6, AT4G30030, EXPA14, AT3G11415, AT3G46690, AT3G12540, PHT4;2, AT3G21781, AT3G59260, AT1G02110, AT4G32670, AT2G31902, AT1G46840, AT5G60520, AT5G64790,
AT2G21980, AT1G41760, CHX10, AT3G43850, AT5G44417, AT5G52940, ARFB1A, UPL4, UGT74F2, AT4G10820, AT2G42450, AT3G19010, AT3G44840, AT4G11770, AT2G35945, AT1G58602, AT2G42930, AT1G43010, AT4G21630, AT1G29100, AT1G43810, AT2G44930, AT5G28637, AT2G20380, OFP7,
CYP76C4, SDG35, AT5G07910, ALDH3H1, AT1G48010, AT2G16310, ROPGEF5, WRKY61, AT4G13840, AT3G62850, ENODL9, ARI10, AT5G12100, RTFL18, AT5G39330, HVA22B, NRT1.8, HBI1, AGL41, GH9B9, AT2G41750, TT12, EDA36, AT2G04190, ACS5,
AT5G49780, GLR2.7, AT3G61720, AT1G58265, AT3G50755, AT5G37310, AT1G03710, AT5G28285, AT3G19800, CYP96A10, ARO3, AT1G65140, AT2G18140, ETC1, AT5G14470, MSL4, AT5G11990, AT4G12160, AT4G14225, AT5G22310, AT3G49305, AT5G56570, AT5G49138, AT2G32235, AT4G32030,
AT1G49730, AT3G51190, AT5G38460, ABCA5, GSTU22, JAL31, PIP5K6, AT1G44608, emb2076, AT1G27461, AT1G12855, AT3G53940, AT3G26580, AT1G32910, RS3, BGLU16, AT2G46455, AT1G03010, AT2G06908, AT2G28970, NOV, IBS1, DGR1, MET1, MIF3,
UBP18, MYB59, AT2G15640, AT4G11300, NIT3, CIPK19, AT3G52320, AT5G55980, AT4G28815, AT5G18910, AT3G25577, AT3G60328, AT1G72720, AT4G14240, AT3G14780, HL, AT5G41320, AT2G27270, AT5G62720, AT5G51530, AT2G17580, AT2G21780, BGAL2, AT3G05390, AT5G48710,
AT5G17580, AT4G16745, AT5G64190, PHT1;6, AT5G46530, KAK, AT1G63530, AT2G33720, AT5G55330, AO1, PUM20, AT1G48953, AT5G48430, AT1G29460, bHLH39, AT1G31040, AT4G10000, AT5G47150, AT1G31370, AT1G14190, AT1G65750, AT4G03620, AT1G61880, IGMT4, OVA6,
MYB72, AT4G00290, AT3G30705, AT1G20670, AT3G62630, SDG29, GH9B11, MYB83, MEE44, AT1G67120, AT5G42470, AT3G43835, AT1G16760, AT5G01260, AT1G05170, AT5G01445, PAD4, MO1, MKK9, AT2G31410, AT4G17990, PEX11C, IDD4, KCS8, AT5G46680,
AT2G34820, ARO1, TPS3, AT1G60750, SHV2, AT2G42560, AT5G25280, AT1G33350, AT4G04296, AT5G57060, AT5G56990, CJD1, AT3G58150, LTPG2, EXL6, AT3G56930, AT2G34360, ZCF37, PIN6, AT5G59130, AT1G26790, AT3G54440, AT5G05280, AT2G04036, ADK1,
AT1G65160, ABCG39, AT4G20840, RAT5, EDA16, QRT2, CPK18, AT5G53960, C2, AT5G61620, NAC024, ANAC026, AT1G55880, MOB1-like, AT5G03495, eIF6A, AT5G14730, AT5G49301, PSBO2, AT5G37320, AT4G03816, AT2G32630, AGP41, RTFL9, AT3G13882,
sks10, AT4G38781, AT3G16370, AT4G10480, AT4G17250, AT4G25090, SAR1, AT4G14403, BCA3, CER2, AT5G54010, AT5G52690, XYL1, AT4G02740, AT3G45460, SUS1, AT3G43840, CYP78A8, AT2G47360, AT1G24577, AT4G24060, GUS1, AT3G42800, AT3G10912, AT5G28935,
AT4G22505, AT3G20200, AT4G33840, GSTU9, AT2G06840, RTFL8, AT3G61680, AT1G27690, CDEF1, GSTF12, AT1G07190, AGL92, JP630, AT3G33121, RRA2, HK2, PGSIP1, AT1G56150, AT1G43781, AT2G36770, NAC077, AT5G19110, AT3G33130, ALE1, AT3G13175,
AT5G35777, AT1G64290, TPS03, scpl30, AT4G39780, AT4G08056, scpl35, AT5G58830, AT1G47370, AT2G28270, ATMYC1, BAN, CRK24, AT1G05060, AT3G03060, FAF3, AT4G06658, AT2G14835, DIR5, UKL5, AT2G34740, AT1G17495, AT4G37235, GSTF4, POLH,
AT2G17477, CYP705A4, TBL19, AT1G02405, AT3G29431, AT2G41415, DAA1, MEE25, AT5G25840, AT3G20360, AT3G23770, AT2G25790, RAV2, GGT2, AT5G33240, AT1G12320, AT1G22550, AT4G31398, AT3G19200, OFP2, CYP76C2, AT4G21770, AT1G57580, AT5G39863, AT4G27290,
CYP89A7, AT1G23790, AT2G29010, AT4G03630, AT5G58610, CCP3, AT3G02670, SK42, AGL82, AT1G31720, UGE3, CHX15, AT5G03030, AT2G34080, AT4G36430, AT5G17010, PHT3;2, AT1G63960, ZAT11, AT5G54550, AT5G02340, AT3G21310, AT4G31810, AT5G09820, PUB19,
AT5G06470, RR20, AT3G43170, TUA5, SWEET10, SEC14, AT4G32580, ABCD1, AT5G53030, RK3, AT1G30860, FBW2, RHS6, UGT76C1, GDI1, AT3G44605, FRS5, AT3G59340, CPK17, AT5G58750, AT2G22802, AT3G43710, AT1G14688, RTM2, AT3G18280,
AT2G35615, GRXS17, AT4G07932, AT4G39360, AT4G05230, AT1G33930, HXK3, AT5G01030, AT3G54802, MCD1, AT2G39300, AGL55, AT3G27030, RLM1, BGLU7, NRT1.6, GATA16, GA2OX6, SRF5, emb1997, AT4G02320, AT5G44375, AT1G26911, AT5G01380, AT5G62300,
AT3G05602, BAP1, BGL2, ASP2, COX10, ABCG18, AT2G29040, WHY1, ACS9, SPS3F, CRTISO, AT3G25225, MAN6, AT5G49350, FAF2, bZIP52, RBK1, AIR3, AT2G25025, AT5G47360, HAC2, BRG2, AT4G04690, RLP22, NHL25
